Organism: Mus musculus
Source: miEAA, GO Annotations indirect mature

microRNAs (16):
- mmu-miR-154-3p
- mmu-miR-17-5p
- mmu-miR-297a-5p
- mmu-miR-30e-5p
- mmu-miR-329-3p
- mmu-miR-362-3p
- mmu-miR-362-5p
- mmu-miR-377-3p
- mmu-miR-466f-3p
- mmu-miR-466i-3p
- mmu-miR-466q
- mmu-miR-467f
- mmu-miR-485-3p
- mmu-miR-669c-3p
- mmu-miR-703
- mmu-miR-99a-5p

microRNA set: RSF complex (GO:0031213)
